DDX54
Homo sapiens, miEAA, miRTarBase mature

microRNAs (6):
hsa-miR-10a-5p, hsa-miR-16-5p, hsa-miR-192-5p, hsa-miR-423-5p, hsa-miR-484, hsa-miR-744-5p
